# NAD+ biosynthetic process

Organism: Escherichia coli K-12
Source: Gene Ontology annotations
Aspect: biological process
Evidence codes: EXP inferred from experiment; IBA biological aspect of ancestor; IDA direct assay; IEA electronic annotation

The chemical reactions and pathways resulting in the formation of nicotinamide adenine dinucleotide (NAD+), a coenzyme that interconverts with its reduced form, NADH, in many redox and catabolic reactions. NAD+ is derived from various sources including vitamin B3.

Genes annotated directly (5):
- pncB (nicotinate phosphoribosyltransferase): acts upstream of or within, IDA PMID:13717628 | involved in, IDA PMID:2211655; IEA
- nadC (quinolinate phosphoribosyltransferase (decarboxylating)): acts upstream of or within, IDA PMID:8561507 | involved in, IEA; IBA
- nadR (DNA-binding transcriptional repressor/NMN adenylyltransferase NadR): involved in, IDA PMID:10464228; IEA
- feaB (phenylacetaldehyde dehydrogenase): acts upstream of or within, IDA PMID:16731973; IDA PMID:9043126; IDA PMID:9109378
- phnN (ribose 1,5-bisphosphate phosphokinase): acts upstream of or within, EXP PMID:12700258

Genes annotated directly: involved in, IEA (4):
nadA, nadB, nadD, nadE

Further genes annotated to more specific terms (1):
xapA

Identifier: GO:0009435
Synonyms: NAD (oxidized) biosynthesis; NAD (oxidized) biosynthetic process; NAD (reduced) biosynthesis; NAD (reduced) biosynthetic process; NAD anabolism; NAD biosynthesis
Parent terms: is a purine nucleotide biosynthetic process; is a nicotinamide nucleotide biosynthetic process; is a NAD+ metabolic process
Child terms with annotated genes: NAD+ biosynthetic process via the salvage pathway (4); 'de novo' NAD+ biosynthetic process from L-aspartate (5)
